post-embryonic body morphogenesis (GO:0040032)
Caenorhabditis elegans, WormEnrichr library GO Biological Process AutoRIF Predicted zscore

Set type: genes predicted for the term from their co-expression with genes already linked to it

Genes (200):
C52B9.8, dys-1, nlr-1, syd-2, ptp-3, hbl-1, pqn-41, dnj-27, rpm-1, tln-1, vab-10, kpc-1, egl-30, Y43F8C.3, F47G4.4, gei-8, src-1, mig-38, gck-4, myrf-2, ncam-1, elks-1, rho-1, shn-1, coh-1,
cdh-9, gldi-9, ptrn-1, dex-1, rig-1, fbn-1, ten-1, sea-2, cbp-1, wdfy-3, toca-1, noah-1, bed-2, ebax-1, daf-3, tag-278, F26F12.3, sec-16A.2, arrd-4, gogo-1, mig-15, dip-2, igcm-1, zag-1, spc-1,
unc-5, lin-14, atg-2, sym-1, pha-4, F54C8.6, nsy-1, atgp-1, apa-2, cst-2, C46C2.2, klc-2, jac-1, zfp-1, Y64G10A.7, alg-1, ZK287.1, col-99, tol-1, rbc-1, unc-33, osg-1, cdh-4, dep-1, chts-1,
toe-4, dgn-1, R09E10.5, W01C8.5, sma-1, zfh-2, dpy-22, jmjd-3.1, fln-2, R03H10.2, cfi-1, ldb-1, attf-4, unc-73, magi-1, gei-4, ced-11, hmr-1, vab-15, ceh-20, F53B3.5, bam-2, gpb-1, ddr-2, ptp-1,
cdh-1, rsf-1, pat-3, grdn-1, ztf-6, miz-1, syg-1, ttyh-1, hst-3.2, B0198.3, sdn-1, D2005.6, W03G11.4, aat-3, let-526, pqn-15, mab-20, frm-5.1, ddr-1, Y39G10AR.11, gap-2, ttx-1, unc-53, aex-3, igcm-3,
epi-1, F39C12.1, lgl-1, fasn-1, vab-3, bet-2, C06B8.7, unc-44, cam-1, hsp-3, slo-1, chd-7, set-19, mig-6, sor-1, ajm-1, K09F5.6, F52G3.1, uggt-1, efn-4, chd-3, sma-9, cdh-5, unc-84, plx-1,
C09F9.2, lam-1, afd-1, rga-9, crb-1, mec-8, fmil-1, dpy-27, lrp-2, sup-26, lam-2, cnt-2, nhr-119, mig-10, F46H5.4, lin-17, unc-51, nhr-25, ncx-3, cdh-3, clec-78, Y75B8A.6, sup-37, F10G8.8, lrk-1,
fmi-1, unc-70, set-16, dnbp-1, scd-1, hda-4, tub-2, dlg-1, lrch-1, lin-59, plx-2, unc-6, lron-11, sax-3, lam-3, madd-2, zoo-1, dpy-23, syg-2, noah-2, ephx-1, egl-46, din-1, dpy-21, hlb-1
